# MP_INCREASED_FEAR_RELATED_RESPONSE

Organism: Mus musculus
Source: MSigDB 2026.2.Mm, Mammalian Phenotype Ontology

greater emotional response related to anticipation of specific pain or danger

Members (20):
- Abca2 (ATP-binding cassette, sub-family A member 2)
- Atp1a2 (ATPase, Na+/K+ transporting, alpha 2 polypeptide)
- Ubr1 (ubiquitin protein ligase E3 component n-recognin 1)
- Maoa (monoamine oxidase A)
- Trpc5 (transient receptor potential cation channel, subfamily C, member 5)
- St3gal4 (ST3 beta-galactoside alpha-2,3-sialyltransferase 4)
- Arid1b (AT-rich interaction domain 1B)
- Septin14 (septin 14)
- Wfs1 (wolframin ER transmembrane glycoprotein)
- Il6 (interleukin 6)
- Fyn (Fyn proto-oncogene, Src family tyrosine kinase)
- Tlr3 (toll-like receptor 3)
- Ifng (interferon gamma)
- Slc9a5 (solute carrier family 9 (sodium/hydrogen exchanger), member 5)
- Shank3 (SH3 and multiple ankyrin repeat domains 3)
- Mecp2 (methyl CpG binding protein 2)
- Lypd1 (Ly6/Plaur domain containing 1)
- Slitrk1 (SLIT and NTRK-like family, member 1)
- Agtr2 (angiotensin II receptor, type 2)
- Nrxn3 (neurexin III)

Exact source: MP:0003459
